Organism: Candida albicans SC5314
Source: Gene Ontology annotations
Aspect: molecular function
Evidence codes: NAS non-traceable author statement

Genes annotated directly (1):
- CHA1 (Cha1p): enables, NAS PMID:15387822

Further genes annotated to more specific terms (2):
- CAALFM_C306280WA
- ILV1

GO term: ammonia-lyase activity
Catalysis of the release of ammonia by the cleavage of a carbon-nitrogen bond or the reverse reaction with ammonia as a substrate.
Identifier: GO:0016841
Parent terms: is a carbon-nitrogen lyase activity
Child terms with annotated genes: L-serine ammonia-lyase activity (2); threonine deaminase activity (3)
